ZM 226600
Homo sapiens, Probes & Drugs

Targets (4):
- ABCC9 (ATP binding cassette subfamily C member 9): biochemical pActivity 6.33
- ABCC8 (ATP binding cassette subfamily C member 8): biochemical pActivity 6.33
- KCNJ8 (potassium inwardly rectifying channel subfamily J member 8): biochemical pActivity 6.33
- KCNJ11 (potassium inwardly rectifying channel subfamily J member 11): biochemical pActivity 6.33
